# GATA1-22025678-K562-HUMAN

Organism: Homo sapiens
Source: Harmonizome dataset ChEA Transcription Factor Binding Site Profiles
Set type: transcription factor binding site profile
Association: gene-transcription factor binding site profile associations from low-throughput or high-throughput transcription factor functional studies
Measurement: association by data aggregation

Genes (36):
- ABCB10 (ATP binding cassette subfamily B member 10)
- ABCB5 (ATP binding cassette subfamily B member 5)
- ADAM21P1 (ADAM metallopeptidase domain 21 pseudogene 1)
- ATG14 (autophagy related 14)
- ATXN1 (ataxin 1)
- BMP2K (BMP2 inducible kinase)
- CD36 (CD36 molecule (CD36 blood group))
- CDH1 (cadherin 1)
- CNNM1 (cyclin and CBS domain divalent metal cation transport mediator 1)
- CREB3L3 (cAMP responsive element binding protein 3 like 3)
- EEF1AKMT2 (EEF1A lysine methyltransferase 2)
- EMX2OS (EMX2 opposite strand/antisense RNA)
- FAM117A (family with sequence similarity 117 member A)
- HSPB3 (heat shock protein family B (small) member 3)
- INMT (indolethylamine N-methyltransferase)
- IVNS1ABP (influenza virus NS1A binding protein)
- KAT6A (lysine acetyltransferase 6A)
- LOC100131496 (uncharacterized LOC100131496)
- MBNL2 (muscleblind like splicing regulator 2)
- MIR1913 (microRNA 1913)
- MRM1 (mitochondrial rRNA methyltransferase 1)
- MTR (5-methyltetrahydrofolate-homocysteine methyltransferase)
- MYNN (myoneurin)
- NBAS (NBAS subunit of NRZ tethering complex)
- NPRL3 (NPR3 like, GATOR1 complex subunit)
- PIK3AP1 (phosphoinositide-3-kinase adaptor protein 1)
- PRMT3 (protein arginine methyltransferase 3)
- RCL1 (RNA terminal phosphate cyclase like 1)
- RPL19P12 (ribosomal protein L19 pseudogene 12)
- RPL22L1 (ribosomal protein L22 like 1)
- RSAD2 (radical S-adenosyl methionine domain containing 2)
- SDK2 (sidekick cell adhesion molecule 2)
- SLC43A3 (solute carrier family 43 member 3)
- SLC44A2 (solute carrier family 44 member 2 (CTL2 blood group))
- SPTAN1 (spectrin alpha, non-erythrocytic 1)
- ZSCAN31 (zinc finger and SCAN domain containing 31)

Study: PMID:22025678
